Organism: Homo sapiens
Source: Gene Ontology annotations
Aspect: molecular function
Evidence codes: IBA biological aspect of ancestor; IDA direct assay; IEA electronic annotation; IMP mutant phenotype; ISS sequence or structural similarity; TAS traceable author statement

Genes annotated directly (9):
- TRPM6 (transient receptor potential cation channel subfamily M member 6): enables, IDA PMID:14576148; IEA
- ITPR2 (inositol 1,4,5-trisphosphate receptor type 2): enables, TAS PMID:8081734; IEA
- ATP2B3 (ATPase plasma membrane Ca2+ transporting 3): enables, IDA (part of calcium ion export across plasma membrane; part of regulation of cytosolic calcium ion concentration) PMID:18029012
- SLC8A2 (solute carrier family 8 member A2): enables, ISS (occurs in CA1 field of hippocampus; part of calcium ion export across plasma membrane; occurs in hippocampal neuron); IEA
- ATP2B4 (ATPase plasma membrane Ca2+ transporting 4): enables, IDA (occurs in cerebellar granule cell; occurs in membrane raft; causally upstream of nitric-oxide synthase activity) PMID:23549614
- ATP2B1 (ATPase plasma membrane Ca2+ transporting 1): enables, IDA (part of calcium ion export across plasma membrane; part of regulation of cytosolic calcium ion concentration) PMID:18029012
- TMEM165 (transmembrane protein 165): enables, IBA
- ITPR1 (inositol 1,4,5-trisphosphate receptor type 1): enables, TAS PMID:7500840; IEA
- ATP2A3 (ATPase sarcoplasmic/endoplasmic reticulum Ca2+ transporting 3): enables, IDA (occurs in endoplasmic reticulum membrane) PMID:11956212; IDA PMID:15028735

Genes annotated directly: enables, IEA (5):
SLC24A5, TRPC1, TRPM7, TRPM8, TRPV3

Shown not to apply (2):
- SLC11A2 (solute carrier family 11 member 2): enables, IDA PMID:17109629
- UCP3 (uncoupling protein 3): enables, IMP PMID:21775425

Further genes annotated to more specific terms (122):
ANO9, ATP2A1, ATP2A2, ATP2B2, ATP2C1, ATP2C2, BNIP1, CACHD1, CACNA1A, CACNA1B, CACNA1C, CACNA1D, CACNA1E, CACNA1F, CACNA1G, CACNA1H, CACNA1I, CACNA1S, CACNA2D1, CACNA2D2, CACNA2D3, CACNA2D4, CACNB1, CACNB2, CACNB3,
CACNB4, CACNG1, CACNG2, CACNG3, CACNG4, CACNG5, CACNG6, CACNG7, CACNG8, CALHM1, CATSPER1, CATSPER2, CATSPER3, CATSPER4, CHRNA7, CUL5, FAIM2, GHITM, GPM6A, GRIA1, GRIA3, GRIK1, GRIK2, GRIK3, GRIN1,
GRIN2A, GRIN2B, GRIN2D, GRIN3A, GRIN3B, GRINA, GRM7, ITPR3, LETM1, MCOLN1, MCOLN2, MCOLN3, MCU, NCS1, OPRM1, ORAI1, ORAI2, ORAI3, P2RX1, P2RX4, PANX1, PANX3, PKD1, PKD1L1, PKD1L2,
PKD1L3, PKD2, PKD2L1, PKD2L2, PKDREJ, PSEN1, RYR1, RYR2, RYR3, SEC61A1, SLC24A1, SLC24A2, SLC24A3, SLC24A4, SLC30A1, SLC30A10, SLC8A1, SLC8A3, SLC8B1, STIM2, TMBIM1, TMBIM4, TMBIM6, TMC1, TMC2,
TMCO1, TMEM37, TMEM65, TPCN1, TPCN2, TRPA1, TRPC3, TRPC4, TRPC4AP, TRPC5, TRPC6, TRPC7, TRPM1, TRPM2, TRPM3, TRPM4, TRPV1, TRPV2, TRPV4, TRPV5, TRPV6, TSPOAP1

GO term: calcium ion transmembrane transporter activity
Enables the transfer of calcium (Ca) ions from one side of a membrane to the other.
Identifier: GO:0015085
Parent terms: is a metal ion transmembrane transporter activity
Child terms with annotated genes: calcium channel activity (118); P-type calcium transporter activity (9); calcium:monoatomic cation antiporter activity (14)
